Protein kinase, C-terminal
Homo sapiens, Harmonizome dataset InterPro Predicted Protein Domain Annotations

Link: https://www.ebi.ac.uk/interpro/entry/IPR017892
Set type: protein domain
Association: protein-protein domain associations by sequence similarity to domain signatures
Measurement: association by computational motif search

Genes (33):
AKT1, AKT2, AKT3, C8orf44-SGK3, CDC42BPA, CDC42BPG, CIT, LATS2, PKN1, PKN2, PKN3, PRKCA, PRKCB, PRKCD, PRKCE, PRKCG, PRKCH, PRKCI, PRKCQ, PRKCZ, ROCK1, RPS6KA1, RPS6KA2, RPS6KA3, RPS6KA4,
RPS6KA5, RPS6KA6, RPS6KB1, RPS6KB2, SGK1, SGK2, STK38, STK38L
